# Phosphoinositides metabolism

Organism: Homo sapiens
Source: Harmonizome dataset WikiPathways Pathways 2024
Set type: pathway
Association: protein-pathway associations from curated pathways
Measurement: association by literature curation

Genes (49):
- INPP5D (inositol polyphosphate-5-phosphatase D)
- MTM1 (myotubularin 1)
- MTMR1 (myotubularin related protein 1)
- MTMR10 (myotubularin related protein 10)
- MTMR11 (myotubularin related protein 11)
- MTMR12 (myotubularin related protein 12)
- MTMR2 (myotubularin related protein 2)
- MTMR3 (myotubularin related protein 3)
- MTMR4 (myotubularin related protein 4)
- MTMR6 (myotubularin related protein 6)
- MTMR7 (myotubularin related protein 7)
- MTMR8 (myotubularin related protein 8)
- MTMR9 (myotubularin related protein 9)
- OCRL (OCRL inositol polyphosphate-5-phosphatase)
- PIK3C2A (phosphatidylinositol-4-phosphate 3-kinase catalytic subunit type 2 alpha)
- PIK3C2B (phosphatidylinositol-4-phosphate 3-kinase catalytic subunit type 2 beta)
- PIK3C2G (phosphatidylinositol-4-phosphate 3-kinase catalytic subunit type 2 gamma)
- PIK3C3 (phosphatidylinositol 3-kinase catalytic subunit type 3)
- PIK3CA (phosphatidylinositol-4,5-bisphosphate 3-kinase catalytic subunit alpha)
- PIK3CB (phosphatidylinositol-4,5-bisphosphate 3-kinase catalytic subunit beta)
- PIK3CD (phosphatidylinositol-4,5-bisphosphate 3-kinase catalytic subunit delta)
- PIK3CG (phosphatidylinositol-4,5-bisphosphate 3-kinase catalytic subunit gamma)
- PIK3R4 (phosphoinositide-3-kinase regulatory subunit 4)
- PIKFYVE (phosphoinositide kinase, FYVE-type zinc finger containing)
- PIP4K2A (phosphatidylinositol-5-phosphate 4-kinase type 2 alpha)
- PIP4K2B (phosphatidylinositol-5-phosphate 4-kinase type 2 beta)
- PIP4K2C (phosphatidylinositol-5-phosphate 4-kinase type 2 gamma)
- PIP4P1 (phosphatidylinositol-4,5-bisphosphate 4-phosphatase 1)
- PIP4P2 (phosphatidylinositol-4,5-bisphosphate 4-phosphatase 2)
- PIP5K1A (phosphatidylinositol-4-phosphate 5-kinase type 1 alpha)
- PIP5K1B (phosphatidylinositol-4-phosphate 5-kinase type 1 beta)
- PIP5K1C (phosphatidylinositol-4-phosphate 5-kinase type 1 gamma)
- PLCB1 (phospholipase C beta 1)
- PLCB2 (phospholipase C beta 2)
- PLCB3 (phospholipase C beta 3)
- PLCB4 (phospholipase C beta 4)
- PLCD1 (phospholipase C delta 1)
- PLCD3 (phospholipase C delta 3)
- PLCD4 (phospholipase C delta 4)
- PLCE1 (phospholipase C epsilon 1)
- PLCG1 (phospholipase C gamma 1)
- PLCG2 (phospholipase C gamma 2)
- PLCH1 (phospholipase C eta 1)
- PLCH2 (phospholipase C eta 2)
- PLCZ1 (phospholipase C zeta 1)
- PTEN (phosphatase and tensin homolog)
- SACM1L (SAC1 like phosphatidylinositide phosphatase)
- SBF1 (SET binding factor 1)
- SBF2 (SET binding factor 2)

Link: https://www.wikipathways.org/pathways/WP4971.html
